# Ovarian_Bignotti07_126genes_MetsvPrimary_up

Organism: Homo sapiens
Source: GeneSigDB
Tissue: Ovarian
Study organism: Human
Platform: affy_U133A
Source paper: PMID 17346539, Table21

Table 2. Up-regulated genes expressed at least 2-fold higher in metastasis vs primary OSPC

Genes (89):
- SMARCA2 (SWI/SNF related BAF chromatin remodeling complex subunit ATPase 2)
- IGF1 (insulin like growth factor 1)
- PLAU (plasminogen activator, urokinase)
- INHBA (inhibin subunit beta A)
- EDNRA (endothelin receptor type A)
- LUM (lumican)
- COL3A1 (collagen type III alpha 1 chain)
- CLIC4 (CLIC family member 4)
- COL11A1 (collagen type XI alpha 1 chain)
- THBS1 (thrombospondin 1)
- PRRX1 (paired related homeobox 1)
- COL6A3 (collagen type VI alpha 3 chain)
- COL8A1 (collagen type VIII alpha 1 chain)
- TMPO (thymopoietin)
- SMC3 (structural maintenance of chromosomes 3)
- COL1A2 (collagen type I alpha 2 chain)
- LRRC15 (leucine rich repeat containing 15)
- CRISPLD2 (cysteine rich secretory protein LCCL domain containing 2)
- EFEMP1 (EGF-like fibulin extracellular matrix protein 1)
- SULF1 (sulfatase 1)
- BGN (biglycan)
- C6orf62 (chromosome 6 open reading frame 62)
- NUAK1 (NUAK family kinase 1)
- RRM1 (ribonucleotide reductase catalytic subunit M1)
- PICALM (phosphatidylinositol binding clathrin assembly protein)
- ACTA2 (actin alpha 2, smooth muscle)
- CALB2 (calbindin 2)
- FAP (fibroblast activation protein alpha)
- C1QTNF3 (C1q and TNF related 3)
- GTF2I (general transcription factor IIi)
- PALLD (palladin, cytoskeletal associated protein)
- NBL1 (NBL1, DAN family BMP antagonist)
- CDV3 (CDV3 homolog)
- ADGRG2 (adhesion G protein-coupled receptor G2)
- CDH11 (cadherin 11)
- ITGB4 (integrin subunit beta 4)
- SFRP4 (secreted frizzled related protein 4)
- FN1 (fibronectin 1)
- ECM1 (extracellular matrix protein 1)
- TGFBI (transforming growth factor beta induced)
- CALD1 (caldesmon 1)
- PRPF6 (pre-mRNA processing factor 6)
- LOXL2 (lysyl oxidase like 2)
- TGFB1I1 (transforming growth factor beta 1 induced transcript 1)
- UPK3B (uroplakin 3B)
- ACTG2 (actin gamma 2, smooth muscle)
- COL5A2 (collagen type V alpha 2 chain)
- IGFBP6 (insulin like growth factor binding protein 6)
- RGS2 (regulator of G protein signaling 2)
- COL5A1 (collagen type V alpha 1 chain)
- AEBP1 (AE binding protein 1)
- MMP11 (matrix metallopeptidase 11)
- FBN1 (fibrillin 1)
- POSTN (periostin)
- OMD (osteomodulin)
- SPARC (secreted protein acidic and cysteine rich)
- SNAI2 (snail family transcriptional repressor 2)
- VCAN (versican)
- DHX9 (DExH-box helicase 9)
- PMP22 (peripheral myelin protein 22)
- MBNL2 (muscleblind like splicing regulator 2)
- TAGLN (transgelin)
- COL10A1 (collagen type X alpha 1 chain)
- LOX (lysyl oxidase)
- CALR (calreticulin)
- SDC2 (syndecan 2)
- RP4-788L13.1
- COL1A1 (collagen type I alpha 1 chain)
- THBS2 (thrombospondin 2)
- NT5E (5'-nucleotidase ecto)
- MFAP5 (microfibril associated protein 5)
- NNMT (nicotinamide N-methyltransferase)
- NID2 (nidogen 2)
- CXCL12 (C-X-C motif chemokine ligand 12)
- PRKAR1A (protein kinase cAMP-dependent type I regulatory subunit alpha)
- EPYC (epiphycan)
- CTSK (cathepsin K)
- PDLIM3 (PDZ and LIM domain 3)
- PTN (pleiotrophin)
- TIMP3 (TIMP metallopeptidase inhibitor 3)
- EPRS1 (glutamyl-prolyl-tRNA synthetase 1)
- FGFR1 (fibroblast growth factor receptor 1)
- TMEM158 (transmembrane protein 158)
- CILP (cartilage intermediate layer protein)
- LOXL1 (lysyl oxidase like 1)
- VCAM1 (vascular cell adhesion molecule 1)
- COPA (coat protein complex I subunit alpha)
- APP (amyloid beta precursor protein)
- OLFML2B (olfactomedin like 2B)
